Organism: Homo sapiens
Source: miEAA, GO Annotations indirect mature

microRNAs (787):
hsa-miR-215-5p, hsa-miR-363-5p, hsa-miR-6860, hsa-miR-493-3p, hsa-miR-520g-3p, hsa-miR-7850-5p, hsa-miR-345-3p, hsa-miR-1245b-3p, hsa-miR-455-3p, hsa-miR-3187-5p, hsa-miR-4790-3p, hsa-miR-612, hsa-miR-513a-5p, hsa-miR-204-5p, hsa-miR-3144-5p, hsa-miR-223-5p, hsa-miR-4449, hsa-miR-3191-3p, hsa-miR-6849-3p, hsa-miR-4741, hsa-miR-30c-5p, hsa-miR-25-3p, hsa-let-7i-5p, hsa-miR-30c-2-3p, hsa-miR-181b-5p,
hsa-miR-4766-5p, hsa-miR-4287, hsa-miR-4271, hsa-let-7f-2-3p, hsa-miR-4469, hsa-miR-766-3p, hsa-miR-4687-5p, hsa-miR-150-5p, hsa-miR-4776-5p, hsa-miR-4725-3p, hsa-miR-4715-3p, hsa-miR-5189-5p, hsa-miR-3182, hsa-miR-6730-3p, hsa-miR-6514-3p, hsa-miR-615-5p, hsa-miR-3658, hsa-miR-4632-3p, hsa-miR-6741-5p, hsa-miR-520d-5p, hsa-miR-5004-3p, hsa-miR-6844, hsa-miR-301a-3p, hsa-miR-1247-3p, hsa-miR-6811-5p,
hsa-miR-4281, hsa-miR-4732-3p, hsa-miR-542-3p, hsa-miR-4802-3p, hsa-miR-124-3p, hsa-miR-6720-5p, hsa-miR-4251, hsa-miR-1284, hsa-miR-6834-5p, hsa-miR-149-5p, hsa-miR-4284, hsa-miR-3148, hsa-miR-1250-3p, hsa-miR-587, hsa-miR-4797-5p, hsa-miR-4663, hsa-miR-23a-3p, hsa-miR-519b-3p, hsa-miR-3614-5p, hsa-miR-4269, hsa-miR-520h, hsa-miR-519d-5p, hsa-miR-34c-5p, hsa-miR-582-5p, hsa-miR-412-3p,
hsa-miR-658, hsa-miR-126-3p, hsa-miR-4257, hsa-miR-6895-3p, hsa-miR-3184-5p, hsa-miR-7703, hsa-miR-4691-3p, hsa-miR-4796-3p, hsa-miR-381-3p, hsa-miR-7150, hsa-miR-6771-5p, hsa-miR-7110-3p, hsa-miR-8053, hsa-miR-6856-3p, hsa-miR-7-1-3p, hsa-miR-6511a-5p, hsa-miR-6770-5p, hsa-miR-1294, hsa-miR-4709-5p, hsa-miR-1226-5p, hsa-let-7e-5p, hsa-miR-6847-5p, hsa-miR-6783-5p, hsa-miR-3617-5p, hsa-miR-660-3p,
hsa-miR-27b-3p, hsa-miR-208b-5p, hsa-miR-200c-3p, hsa-miR-1185-1-3p, hsa-miR-6848-5p, hsa-miR-450b-5p, hsa-miR-1909-3p, hsa-miR-650, hsa-miR-30a-5p, hsa-miR-4696, hsa-miR-1252-3p, hsa-miR-20b-5p, hsa-miR-3664-3p, hsa-miR-4638-5p, hsa-miR-6515-3p, hsa-miR-4447, hsa-miR-7704, hsa-miR-4300, hsa-miR-6811-3p, hsa-miR-519c-3p, hsa-miR-524-5p, hsa-miR-548z, hsa-miR-4290, hsa-miR-1537-3p, hsa-miR-95-5p,
hsa-miR-3666, hsa-miR-4539, hsa-miR-939-3p, hsa-miR-146a-5p, hsa-miR-149-3p, hsa-miR-5100, hsa-miR-548g-5p, hsa-miR-4433b-3p, hsa-miR-661, hsa-miR-3977, hsa-miR-328-3p, hsa-miR-3689c, hsa-miR-216a-3p, hsa-miR-4753-3p, hsa-miR-4744, hsa-miR-484, hsa-miR-640, hsa-miR-6742-3p, hsa-miR-3145-5p, hsa-miR-4633-3p, hsa-miR-4476, hsa-miR-130b-5p, hsa-miR-1343-5p, hsa-miR-208a-5p, hsa-let-7b-3p,
hsa-miR-5001-5p, hsa-miR-3149, hsa-miR-508-5p, hsa-miR-1307-3p, hsa-miR-7158-3p, hsa-miR-181b-3p, hsa-miR-138-5p, hsa-miR-6832-3p, hsa-miR-3917, hsa-miR-122-5p, hsa-miR-764, hsa-miR-2467-3p, hsa-miR-300, hsa-miR-2116-5p, hsa-miR-153-5p, hsa-miR-744-5p, hsa-miR-5088-3p, hsa-miR-93-5p, hsa-miR-6818-3p, hsa-miR-6802-5p, hsa-miR-1910-3p, hsa-miR-302f, hsa-miR-6738-5p, hsa-miR-4666a-3p, hsa-miR-129-1-3p,
hsa-miR-4295, hsa-miR-6500-3p, hsa-miR-6754-5p, hsa-miR-4268, hsa-miR-3689a-3p, hsa-miR-3155a, hsa-miR-4424, hsa-miR-3155b, hsa-let-7a-3p, hsa-miR-4478, hsa-miR-1227-3p, hsa-miR-3662, hsa-miR-183-5p, hsa-miR-4511, hsa-miR-410-3p, hsa-miR-7852-3p, hsa-miR-6516-5p, hsa-miR-185-3p, hsa-miR-132-3p, hsa-miR-4747-5p, hsa-miR-4428, hsa-miR-30d-5p, hsa-miR-20a-5p, hsa-miR-136-5p, hsa-miR-130b-3p,
hsa-miR-26b-3p, hsa-miR-5582-3p, hsa-miR-4725-5p, hsa-miR-144-3p, hsa-miR-4529-5p, hsa-miR-6510-5p, hsa-miR-1321, hsa-miR-490-3p, hsa-miR-577, hsa-miR-526b-5p, hsa-miR-4488, hsa-miR-548j-3p, hsa-miR-3689d, hsa-miR-1228-3p, hsa-miR-125a-3p, hsa-miR-99b-3p, hsa-miR-379-3p, hsa-miR-92b-3p, hsa-miR-3185, hsa-miR-4692, hsa-miR-6847-3p, hsa-miR-192-5p, hsa-miR-4739, hsa-miR-1279, hsa-miR-4697-5p,
hsa-miR-141-5p, hsa-let-7f-1-3p, hsa-miR-3064-3p, hsa-miR-6130, hsa-miR-548x-3p, hsa-miR-519e-5p, hsa-miR-6888-5p, hsa-miR-6755-3p, hsa-miR-4270, hsa-miR-4668-3p, hsa-miR-3691-3p, hsa-miR-3122, hsa-miR-301b-3p, hsa-miR-140-3p, hsa-miR-4779, hsa-miR-7157-3p, hsa-miR-520f-5p, hsa-miR-378g, hsa-miR-3915, hsa-miR-6800-3p, hsa-miR-6079, hsa-miR-1229-5p, hsa-miR-362-3p, hsa-miR-8485, hsa-miR-6499-3p,
hsa-miR-6833-3p, hsa-miR-548x-5p, hsa-miR-504-3p, hsa-miR-4764-3p, hsa-miR-371b-5p, hsa-miR-181c-5p, hsa-miR-5194, hsa-miR-7515, hsa-miR-6722-3p, hsa-miR-216b-3p, hsa-miR-2467-5p, hsa-miR-4534, hsa-miR-3121-3p, hsa-miR-762, hsa-miR-30b-5p, hsa-miR-10a-5p, hsa-miR-6885-3p, hsa-miR-4731-3p, hsa-miR-548ah-5p, hsa-miR-339-5p, hsa-miR-25-5p, hsa-miR-30c-1-3p, hsa-miR-6822-3p, hsa-miR-1471, hsa-miR-7160-5p,
hsa-miR-3928-3p, hsa-miR-3184-3p, hsa-miR-3689b-3p, hsa-miR-6808-5p, hsa-miR-4500, hsa-miR-30a-3p, hsa-miR-6719-3p, hsa-miR-335-5p, hsa-miR-3117-5p, hsa-miR-383-5p, hsa-miR-4434, hsa-miR-1237-5p, hsa-miR-5695, hsa-miR-1229-3p, hsa-miR-3175, hsa-miR-6747-3p, hsa-miR-4433b-5p, hsa-miR-199a-5p, hsa-miR-212-3p, hsa-miR-6764-5p, hsa-miR-211-3p, hsa-miR-940, hsa-miR-670-5p, hsa-miR-5681a, hsa-miR-4433a-3p,
hsa-miR-769-5p, hsa-miR-5699-3p, hsa-miR-375-3p, hsa-miR-5700, hsa-miR-485-5p, hsa-miR-187-5p, hsa-miR-4262, hsa-miR-588, hsa-miR-449b-3p, hsa-miR-6818-5p, hsa-miR-6715b-5p, hsa-miR-4685-3p, hsa-miR-6825-5p, hsa-miR-5093, hsa-miR-5196-5p, hsa-miR-1226-3p, hsa-miR-6731-5p, hsa-miR-3165, hsa-miR-5693, hsa-miR-4655-5p, hsa-miR-545-5p, hsa-miR-4635, hsa-miR-548o-3p, hsa-miR-107, hsa-miR-451b,
hsa-miR-4695-5p, hsa-miR-5690, hsa-miR-218-5p, hsa-miR-765, hsa-miR-3663-5p, hsa-miR-548c-3p, hsa-miR-4286, hsa-miR-580-3p, hsa-miR-19b-3p, hsa-miR-30e-5p, hsa-miR-510-5p, hsa-miR-6083, hsa-miR-383-3p, hsa-miR-605-5p, hsa-miR-1972, hsa-miR-6851-5p, hsa-miR-548aw, hsa-miR-330-5p, hsa-miR-331-3p, hsa-miR-324-3p, hsa-miR-6512-3p, hsa-miR-2392, hsa-miR-711, hsa-miR-574-5p, hsa-miR-148a-3p,
hsa-miR-196b-5p, hsa-miR-6887-3p, hsa-miR-506-5p, hsa-miR-4301, hsa-miR-3133, hsa-miR-6845-3p, hsa-miR-3613-3p, hsa-miR-8071, hsa-miR-5703, hsa-miR-539-5p, hsa-miR-96-5p, hsa-miR-29b-1-5p, hsa-miR-4661-3p, hsa-miR-128-3p, hsa-miR-98-5p, hsa-miR-3675-3p, hsa-miR-4448, hsa-miR-4537, hsa-miR-664b-5p, hsa-miR-6745, hsa-miR-92a-3p, hsa-miR-3926, hsa-miR-4763-3p, hsa-miR-367-3p, hsa-miR-550a-3p,
hsa-miR-6086, hsa-miR-3151-5p, hsa-miR-106a-3p, hsa-miR-1914-3p, hsa-miR-6881-3p, hsa-miR-26a-5p, hsa-miR-6766-5p, hsa-miR-3941, hsa-miR-5011-5p, hsa-miR-6716-5p, hsa-miR-148b-3p, hsa-miR-200c-5p, hsa-miR-7111-3p, hsa-miR-6513-5p, hsa-miR-6134, hsa-miR-6756-5p, hsa-miR-211-5p, hsa-miR-6878-3p, hsa-miR-96-3p, hsa-let-7a-5p, hsa-miR-548h-3p, hsa-miR-8077, hsa-miR-15a-3p, hsa-miR-4533, hsa-miR-3691-5p,
hsa-miR-6890-3p, hsa-miR-30e-3p, hsa-miR-6821-3p, hsa-miR-548s, hsa-miR-92a-2-5p, hsa-miR-4252, hsa-miR-887-5p, hsa-miR-31-5p, hsa-miR-3927-3p, hsa-miR-1249-3p, hsa-miR-5683, hsa-miR-6829-3p, hsa-miR-2276-3p, hsa-miR-511-3p, hsa-miR-502-3p, hsa-miR-615-3p, hsa-miR-7113-5p, hsa-miR-411-5p, hsa-miR-6780b-5p, hsa-miR-6831-5p, hsa-miR-1273h-5p, hsa-miR-6864-5p, hsa-miR-6759-3p, hsa-miR-3609, hsa-miR-371a-5p,
hsa-miR-4717-5p, hsa-miR-6729-5p, hsa-miR-4772-5p, hsa-miR-6782-5p, hsa-miR-1915-3p, hsa-miR-299-5p, hsa-miR-6734-5p, hsa-miR-22-5p, hsa-miR-32-5p, hsa-miR-6131, hsa-miR-4701-5p, hsa-miR-1469, hsa-miR-6754-3p, hsa-miR-17-5p, hsa-miR-4421, hsa-miR-106b-5p, hsa-miR-603, hsa-miR-3163, hsa-miR-548aj-5p, hsa-miR-152-3p, hsa-miR-4646-3p, hsa-miR-6129, hsa-miR-4472, hsa-miR-320a-3p, hsa-miR-6875-5p,
hsa-miR-1976, hsa-miR-378a-5p, hsa-miR-125b-5p, hsa-miR-6769b-3p, hsa-miR-200a-3p, hsa-miR-221-3p, hsa-miR-3605-5p, hsa-miR-665, hsa-miR-4489, hsa-miR-6834-3p, hsa-miR-1-3p, hsa-miR-7851-3p, hsa-miR-1253, hsa-miR-8070, hsa-miR-6165, hsa-miR-423-5p, hsa-let-7g-5p, hsa-miR-3612, hsa-miR-6771-3p, hsa-miR-6807-5p, hsa-miR-196a-3p, hsa-miR-3913-3p, hsa-miR-767-5p, hsa-miR-4736, hsa-miR-3157-5p,
hsa-miR-133a-5p, hsa-miR-6824-5p, hsa-miR-6873-3p, hsa-miR-6893-5p, hsa-miR-6799-5p, hsa-miR-18a-5p, hsa-miR-181d-5p, hsa-miR-5692a, hsa-miR-6511b-5p, hsa-miR-5094, hsa-miR-4723-3p, hsa-miR-6788-5p, hsa-miR-6749-3p, hsa-miR-1914-5p, hsa-miR-6780a-3p, hsa-miR-4728-5p, hsa-miR-6736-3p, hsa-miR-4442, hsa-miR-210-3p, hsa-miR-6837-3p, hsa-miR-6085, hsa-miR-196a-5p, hsa-miR-526b-3p, hsa-miR-4690-5p, hsa-miR-1468-3p,
hsa-miR-7977, hsa-miR-6073, hsa-miR-1283, hsa-miR-3934-5p, hsa-miR-4760-3p, hsa-miR-98-3p, hsa-miR-4294, hsa-miR-4716-3p, hsa-miR-424-5p, hsa-miR-4510, hsa-miR-548d-3p, hsa-miR-6127, hsa-miR-377-3p, hsa-miR-6840-3p, hsa-miR-363-3p, hsa-miR-193b-3p, hsa-miR-101-3p, hsa-miR-4786-5p, hsa-miR-3622b-5p, hsa-miR-4742-5p, hsa-miR-152-5p, hsa-miR-651-3p, hsa-miR-6758-3p, hsa-miR-512-5p, hsa-miR-4497,
hsa-miR-4677-5p, hsa-miR-6796-5p, hsa-miR-4264, hsa-miR-1285-3p, hsa-miR-27a-3p, hsa-miR-450a-1-3p, hsa-miR-6796-3p, hsa-miR-4746-5p, hsa-miR-3190-5p, hsa-miR-6883-5p, hsa-let-7d-5p, hsa-miR-423-3p, hsa-miR-6501-3p, hsa-miR-4756-5p, hsa-miR-802, hsa-miR-6742-5p, hsa-miR-527, hsa-miR-6074, hsa-miR-1185-2-3p, hsa-miR-3167, hsa-miR-6800-5p, hsa-miR-16-5p, hsa-miR-4639-5p, hsa-miR-3922-5p, hsa-miR-616-5p,
hsa-miR-3942-3p, hsa-miR-4795-5p, hsa-miR-6867-5p, hsa-miR-3677-5p, hsa-miR-6880-5p, hsa-miR-550b-2-5p, hsa-miR-4803, hsa-miR-641, hsa-miR-4675, hsa-miR-6746-5p, hsa-miR-4530, hsa-miR-506-3p, hsa-miR-3187-3p, hsa-miR-23b-3p, hsa-miR-4435, hsa-miR-5589-3p, hsa-miR-1180-3p, hsa-miR-129-5p, hsa-miR-3174, hsa-miR-1273h-3p, hsa-miR-214-5p, hsa-miR-6876-5p, hsa-miR-6792-3p, hsa-miR-377-5p, hsa-miR-21-5p,
hsa-miR-26b-5p, hsa-miR-6737-3p, hsa-miR-3183, hsa-miR-10a-3p, hsa-miR-939-5p, hsa-miR-548aq-3p, hsa-miR-4755-3p, hsa-miR-921, hsa-miR-4743-3p, hsa-miR-6780a-5p, hsa-miR-5092, hsa-miR-186-3p, hsa-miR-133a-3p, hsa-miR-139-5p, hsa-miR-6830-5p, hsa-miR-23c, hsa-miR-501-3p, hsa-miR-9500, hsa-miR-7113-3p, hsa-miR-1224-5p, hsa-miR-3135a, hsa-miR-500b-3p, hsa-miR-374a-5p, hsa-miR-6817-3p, hsa-miR-4683,
hsa-miR-876-5p, hsa-miR-4708-3p, hsa-miR-4524a-3p, hsa-miR-103a-3p, hsa-miR-3126-5p, hsa-miR-5186, hsa-miR-1323, hsa-miR-6814-5p, hsa-miR-1207-5p, hsa-miR-1827, hsa-miR-6826-3p, hsa-let-7c-5p, hsa-miR-3681-3p, hsa-miR-5591-5p, hsa-miR-4684-5p, hsa-miR-877-3p, hsa-miR-6772-3p, hsa-miR-30b-3p, hsa-miR-6884-5p, hsa-miR-3667-5p, hsa-miR-6738-3p, hsa-let-7b-5p, hsa-miR-186-5p, hsa-miR-140-5p, hsa-miR-3119,
hsa-miR-4765, hsa-miR-212-5p, hsa-miR-6795-3p, hsa-miR-2277-3p, hsa-miR-372-5p, hsa-miR-1236-5p, hsa-miR-31-3p, hsa-miR-6776-5p, hsa-miR-4526, hsa-miR-3127-5p, hsa-miR-519a-3p, hsa-miR-4793-3p, hsa-miR-4649-5p, hsa-miR-623, hsa-miR-6777-5p, hsa-miR-6785-5p, hsa-miR-561-3p, hsa-miR-1236-3p, hsa-miR-6726-5p, hsa-miR-200b-3p, hsa-miR-6779-3p, hsa-miR-130a-5p, hsa-miR-548bb-3p, hsa-miR-1244, hsa-miR-3678-3p,
hsa-miR-4505, hsa-let-7f-5p, hsa-miR-4536-5p, hsa-miR-3179, hsa-miR-374b-5p, hsa-miR-548ae-3p, hsa-miR-1304-3p, hsa-miR-6813-5p, hsa-miR-130a-3p, hsa-miR-4768-3p, hsa-miR-4722-5p, hsa-miR-7106-5p, hsa-miR-205-3p, hsa-miR-27b-5p, hsa-miR-495-3p, hsa-miR-593-3p, hsa-miR-4446-3p, hsa-miR-6791-3p, hsa-miR-7853-5p, hsa-miR-1251-3p, hsa-miR-3934-3p, hsa-miR-6500-5p, hsa-miR-411-3p, hsa-miR-15b-5p, hsa-miR-409-3p,
hsa-miR-205-5p, hsa-miR-6867-3p, hsa-miR-6857-3p, hsa-miR-8085, hsa-miR-548f-5p, hsa-miR-6779-5p, hsa-miR-203b-3p, hsa-miR-4801, hsa-miR-3660, hsa-miR-4509, hsa-miR-548b-3p, hsa-miR-1290, hsa-miR-30d-3p, hsa-miR-6810-5p, hsa-miR-4458, hsa-miR-3202, hsa-miR-4441, hsa-miR-184, hsa-miR-8065, hsa-miR-2110, hsa-miR-190a-3p, hsa-miR-3667-3p, hsa-miR-4498, hsa-miR-4451, hsa-miR-6798-5p,
hsa-miR-125a-5p, hsa-miR-4420, hsa-miR-625-5p, hsa-miR-6794-5p, hsa-miR-338-3p, hsa-miR-4768-5p, hsa-miR-6765-3p, hsa-miR-4727-5p, hsa-miR-194-5p, hsa-miR-373-5p, hsa-miR-6787-3p, hsa-miR-105-5p, hsa-miR-181b-2-3p, hsa-miR-4783-3p, hsa-miR-920, hsa-miR-6133, hsa-miR-513b-3p, hsa-miR-4492, hsa-miR-5694, hsa-miR-5787, hsa-miR-5193, hsa-miR-515-5p, hsa-miR-7-2-3p, hsa-miR-4789-5p, hsa-miR-655-5p,
hsa-miR-202-3p, hsa-miR-6889-5p, hsa-miR-548ah-3p, hsa-miR-1228-5p, hsa-miR-454-3p, hsa-miR-326, hsa-miR-1178-3p, hsa-miR-4486, hsa-miR-5008-3p, hsa-miR-4531, hsa-miR-219b-3p, hsa-miR-4329, hsa-miR-145-5p, hsa-miR-518a-5p, hsa-miR-3913-5p, hsa-miR-197-5p, hsa-miR-4652-3p, hsa-miR-548aj-3p, hsa-miR-129-2-3p, hsa-miR-10b-5p, hsa-miR-4668-5p, hsa-miR-6858-5p, hsa-miR-4689, hsa-miR-181a-5p, hsa-miR-155-5p,
hsa-miR-2115-5p, hsa-miR-3929, hsa-miR-6894-5p, hsa-miR-5688, hsa-miR-1193, hsa-miR-4681, hsa-miR-3132, hsa-miR-142-3p, hsa-miR-6848-3p, hsa-miR-222-3p, hsa-miR-627-3p, hsa-miR-4535, hsa-miR-519d-3p, hsa-miR-1277-5p, hsa-miR-548am-3p, hsa-miR-4514, hsa-miR-6843-3p, hsa-miR-6790-3p, hsa-miR-1257, hsa-miR-4799-5p, hsa-miR-4649-3p, hsa-miR-6741-3p, hsa-miR-106a-5p, hsa-miR-548ac, hsa-miR-4516,
hsa-miR-24-3p, hsa-miR-4312, hsa-miR-4319, hsa-miR-4652-5p, hsa-miR-5001-3p, hsa-miR-578, hsa-miR-1910-5p, hsa-miR-6846-5p, hsa-miR-4680-5p, hsa-miR-329-3p, hsa-miR-6748-5p, hsa-miR-19a-3p

microRNA set: apical part of cell (GO:0045177)
